microRNA set: Hsf1
Species: Mus musculus
Database: miEAA, TransmiR Transcription factors precursor

microRNAs (28):
- mmu-mir-702
- mmu-mir-7682
- mmu-mir-214
- mmu-mir-1843a
- mmu-mir-6236
- mmu-mir-345
- mmu-mir-760
- mmu-mir-34a
- mmu-mir-1982
- mmu-mir-719
- mmu-mir-6362
- mmu-mir-5103
- mmu-mir-3057
- mmu-mir-6977
- mmu-mir-707
- mmu-mir-207
- mmu-mir-101c
- mmu-mir-7040
- mmu-mir-7048
- mmu-mir-3474
- mmu-mir-7007
- mmu-mir-1930
- mmu-mir-5136
- mmu-mir-1958
- mmu-mir-26a-1
- mmu-mir-8105
- mmu-mir-5710
- mmu-mir-6986
